# LINC02635

Organism: Homo sapiens
Source: Enrichr library lncHUB lncRNA Co-Expression
Set type: genes whose expression correlates most with the named gene across public RNA-seq samples
Resource: https://amp.pharm.mssm.edu/lnchub/

Genes (100):
A2ML1, ABTB3, ANXA1, ANXA8, ANXA8L1, BICD2, BNIPL, BUB1B-PAK6, CAPNS2, CENPP, CERS3, CIMAP2, CLCA2, CNFN, CRYBG2, CSTA, CSTB, CTNNBIP1, CYSRT1, DENND2C, DSC2, DSC3, DSG3, DUOX1, DUOXA1,
EPHX3, EVPL, EVPLL, FABP5, FAT2, GBP6, GJB5, GLTP, GNA15, GPR87, GRHL1, GRHL3, GSDMC, IL1RN, IPPK, IRF6, IVL, JMJD7, JMJD7-PLA2G4B, KRT13, KRT16, KRT5, KRT6A, LTB4R, LTB4R2,
LYPD3, MPZL2, NCCRP1, NECTIN1, NLRX1, P2RY2, PAK6, PARD6G, PERP, PGLYRP3, PITX1, PKP1, PLA2G4B, PLEKHN1, PPL, PRRG4, PRSS27, RAET1E, RAET1L, REEP4, RHOV, RNF222, S100A14, S100A8, S100A9,
SACK1C, SACK1F, SACK1G, SDR9C7, SFN, SPINK5, SPRR1A, SPRR1B, SPRR2A, SPRR2D, SULT2B1, SYTL1, TGM1, TMEM154, TMEM40, TMPRSS11A, TMPRSS11D, TMPRSS11E, TMPRSS11F, TRIM29, TRIM7, TTC22, USH1G, ZNF185, ZNF750
